Organism: Homo sapiens
Source: miEAA, miRTarBase mature

microRNAs (3):
- hsa-miR-192-5p
- hsa-miR-3943
- hsa-miR-4258

microRNA set: ICAM3
